# positive regulation of epithelial cell differentiation

Organism: Homo sapiens
Source: Harmonizome dataset GO Biological Process Annotations 2023
Set type: biological process
Association: gene-biological process associations from curated gene annotations
Measurement: association by literature curation

Any process that activates or increases the frequency, rate or extent of epithelial cell differentiation. (Gene Ontology, GO_0030858)

Genes (21):
- TP73 (tumor protein p73)
- RFX3 (regulatory factor X3)
- TMEM100 (transmembrane protein 100)
- VEZF1 (vascular endothelial zinc finger 1)
- SOX9 (SRY-box transcription factor 9)
- SFRP4 (secreted frizzled related protein 4)
- ATOH8 (atonal bHLH transcription factor 8)
- BMP4 (bone morphogenetic protein 4)
- FOXJ1 (forkhead box J1)
- FOXN1 (forkhead box N1)
- SULT2B1 (sulfotransferase family 2B member 1)
- BTG1 (BTG anti-proliferation factor 1)
- AHI1 (Abelson helper integration site 1)
- KDF1 (keratinocyte differentiation factor 1)
- BAD (BCL2 associated agonist of cell death)
- SFN (stratifin)
- FGF2 (fibroblast growth factor 2)
- IL20 (interleukin 20)
- NKX6-1 (NK6 homeobox 1)
- IL13 (interleukin 13)
- MESP1 (mesoderm posterior bHLH transcription factor 1)

Link: http://amigo.geneontology.org/amigo/term/GO_0030858
